Gene set: link
Species: Homo sapiens
Database: Harmonizome dataset GeneRIF Biological Term Annotations
Set type: biological term
Association: gene-biological term associations from literature-supported statements describing functions of genes
Measurement: association by literature curation

Genes (1192):
ABAT, ABCA1, ABCB1, ABCB11, ABCB4, ABCC1, ABCC8, ABI1, ABI2, ABL1, ACAN, ACE, ACLY, ACMSD, ACSL5, ACTA1, ACTG1, ACTN1, ACTN3, ACTN4, ACVRL1, ADAM10, ADAM12, ADAMTS13, ADAR,
ADH1C, ADIPOQ, ADIPOR1, ADIPOR2, ADRB1, AFF2, AGER, AGTR1, AHNAK, AHR, AHSG, AICDA, AIFM2, AIRE, AK2, AKR1B1, AKT1, ALCAM, ALDH1A1, ALK, ALOX12, ALOX15, ALOX5, ALOX5AP, AMACR,
AMFR, ANG, ANGPT2, ANGPTL4, ANK1, ANK3, ANKK1, ANOS1, AOC3, APBB1IP, APC, APLN, APOA1, APOA5, APOB, APOBEC3F, APOBEC3G, APOBR, APOE, APOH, APOL1, APOO, APP, APPL1, AQP3,
AR, ARF6, ARHGAP35, ARHGAP5, ARHGEF11, ARHGEF16, ARID1A, ARL13B, AS3MT, ASAP3, ASF1A, ASF1B, ASPN, ATF4, ATF5, ATG16L1, ATM, ATP1A2, ATP1A3, ATP23, ATP2A1, ATP2A3, ATP7A, ATRX, ATXN2,
AUP1, AURKA, AURKB, AVP, B2M, BACE1, BAX, BCL10, BCL2, BCL2L11, BDNF, BECN1, BGLAP, BHLHE40, BIRC5, BLM, BLNK, BMI1, BMP2, BMP3, BMP4, BMPR2, BMS1, BOK, BPI,
BRAF, BRCA1, BRCA2, BRD2, BRIP1, BRMS1, BST2, BTG2, BTRC, BUB1B, C1QTNF1, C5AR1, C9orf72, CACNA1C, CAD, CADM3, CALR, CAMK2B, CAMK2G, CAMK4, CAMP, CAP1, CAPN1, CAPN10, CAPN3,
CASP14, CASP2, CASP3, CASP8, CASR, CASZ1, CAVIN1, CBX5, CCAR2, CCDC88A, CCHCR1, CCL13, CCL2, CCL23, CCL26, CCL28, CCL3, CCL5, CCN1, CCN2, CCN6, CCNB1, CCND1, CCNE1, CCNK,
CCNT1, CCR5, CCR7, CD2, CD274, CD2AP, CD36, CD38, CD40, CD40LG, CD69, CD7, CD74, CD99, CDAN1, CDC7, CDC73, CDCA8, CDH1, CDH23, CDK1, CDK2, CDK5, CDK9, CDKN1A,
CDKN1B, CDKN2A, CDKN2B, CDON, CDX1, CDX2, CEACAM5, CEBPA, CEBPB, CENPE, CENPT, CENPW, CEP164, CEP290, CEP63, CERKL, CERS3, CERS6, CETP, CFH, CFL1, CFLAR, CFTR, CHD1, CHEK2,
CHFR, CHKA, CHMP1A, CHMP2B, CHRNA3, CHRNA4, CIAO1, CIAO2A, CIAO2B, CINP, CLASP1, CLCN3, CLN3, CLOCK, CLP1, CMTM7, CMYA5, CNR1, COIL, COL1A1, COL1A2, COL2A1, COMT, COPS5, CPB2,
CPE, CPT1A, CR2, CREB1, CREBBP, CREM, CRHR1, CRP, CRTC2, CRYAB, CRYGD, CSF1, CSF1R, CSF2, CSK, CSNK2B, CST3, CST6, CTAG1B, CTLA4, CTNNA3, CTNNB1, CTTN, CUL1, CUL2,
CUL7, CX3CL1, CX3CR1, CXCL10, CXCL12, CXCL16, CXCL5, CXCL8, CXCR1, CXCR4, CYBB, CYP1A1, CYP27A1, CYP27B1, CYP2A6, CYP2C19, CYP2C9, CYP2D6, CYP2E1, CYP2W1, CYP3A4, CYP51A1, CYSLTR1, CYTL1, DAPK1,
DAPP1, DAXX, DCLRE1C, DDIT3, DDX3X, DEFA1, DEFA3, DEFA5, DEFB103B, DERL2, DERL3, DES, DGAT2, DHX9, DIAPH1, DIRAS3, DISC1, DKK1, DKK3, DLC1, DLG5, DLGAP3, DLL1, DMPK, DNMT1,
DOT1L, DRD2, DRD4, DSG1, DSG3, DUSP1, DUSP6, DYNLT1, DYRK1A, DYSF, E2F1, E2F4, E2F5, E2F7, EDN1, EDNRA, EEF1A1, EEF2K, EGF, EGFR, EHD2, EHMT2, EIF2AK2, EIF2S1, EIF3F,
EIF4A2, EIF4E, EIF4G1, EIF6, ELAVL1, ELOVL5, EMD, EME1, ENPP1, ENTPD1, EP300, EPAS1, EPHA2, EPHA3, EPHA7, EPHB1, EPHB2, EPHB4, ERBB2, ERBB4, ERCC1, ERCC6, ERF, ERG, ERN1,
ESR1, ESR2, ETV6, EWSR1, EZH2, EZR, F2, F2RL1, F3, F7, FAAH, FABP4, FADD, FAF1, FANCD2, FAS, FASN, FBN1, FBXL5, FBXO42, FBXW8, FCGR2B, FCN1, FDFT1, FFAR1,
FGA, FGB, FGF21, FGF3, FLG, FLNA, FLOT2, FLT1, FMN2, FMR1, FN1, FNBP1, FNBP1L, FOS, FOXA1, FOXO1, FOXP2, FOXP3, FOXQ1, FRMD3, FTO, FUS, FXN, FYB1, FZD6,
FZD7, G6PC1, GABRA5, GABRB3, GALNT1, GALT, GAPDH, GATA1, GATA2, GATA3, GATA4, GBA1, GBP1, GCK, GDF15, GET3, GGT1, GH1, GHRL, GHSR, GIPC1, GLI1, GLI3, GLO1, GLRX2,
GNAI3, GNB3, GOLGA4, GOSR1, GP9, GPAT3, GPAT4, GPX1, GRIA2, GRK2, GRK3, GRN, GSK3B, GSTM1, GUCY2C, HABP2, HAMP, HAPLN1, HCK, HDAC1, HDAC2, HDAC3, HDAC5, HDAC7, HERPUD1,
HES1, HESX1, HEY1, HFE, HGF, HIF1A, HJV, HLA-B, HLA-G, HMGB1, HMGCR, HMOX1, HNF4A, HNMT, HNRNPA1, HOOK1, HOXA10, HOXA9, HOXD13, HPSE, HRAS, HRG, HS3ST3B1, HSD11B1, HSD11B2,
HSD17B10, HSP90AA1, HSPA8, HTR1A, HTR2A, HTR2C, HTRA2, HTT, HYAL1, ICAM1, ID3, IDE, IDH1, IFNAR2, IFNG, IFNL3, IGF1, IGF1R, IGF2BP1, IGFBP3, IGSF8, IKBKG, IL10, IL11, IL12B,
IL13, IL15, IL16, IL17A, IL17F, IL17RA, IL18, IL1A, IL1R1, IL2, IL21, IL2RA, IL3, IL31, IL31RA, IL33, IL37, IL4, IL4R, IL5, IL6, IMMT, INF2, INHA, INPP5E,
INPPL1, INS, INSR, IQGAP1, IQSEC1, IREB2, IRF3, IRF4, IRF8, ISCU, ITCH, ITGA6, ITGA9, ITGAL, ITGAV, ITGB1, ITGB3, ITGB4, ITGB5, ITM2B, ITPR3, ITSN1, JADE1, JAK2, JPH2,
JUN, KCNA3, KCNH2, KCNJ11, KCNK9, KCNMA1, KCNN2, KCNQ1, KDM1A, KDR, KHSRP, KIT, KITLG, KLF15, KLF2, KLF4, KLLN, KLRK1, KMT2A, KNSTRN, KPNA2, KRAS, L1CAM, LCN2, LCT,
LEP, LEPQTL1, LGALS3, LIG4, LIMA1, LINGO1, LMNA, LONP1, LORICRIN, LPA, LPL, LRP6, LRRK2, LTA, LTB4R, MACC1, MACF1, MAD2L1, MALT1, MAML2, MAOA, MAP2K2, MAP2K4, MAP2K7, MAP3K10,
MAP3K11, MAP4K1, MAPK1, MAPK14, MAPK3, MAPK8, MAPT, MAVS, MAX, MBD1, MBL2, MC3R, MC4R, MCHR1, MCM3AP, MDC1, MDGA2, MDM2, MDM4, MECP2, MED28, MEF2C, MEIS1, MEN1, MEOX2,
MERTK, MET, METAP2, MFN2, MGMT, MIAT, MIB2, MICA, MICB, MIF, MIR101-1, MIR10B, MIR122, MIR129-1, MIR137, MIR143, MIR155HG, MIR16-1, MIR181A2, MIR199B, MIR21, MIR221, MIR222, MIR24-1, MIR302A,
MIR30A, MIR30C2, MIR34A, MIR373, MIR494, MIR520C, MIR661, MIR98, MIRLET7C, MITF, MLH1, MLLT3, MLPH, MMP1, MMP10, MMP14, MMP17, MMP2, MMP3, MMP9, MOCS3, MOS, MPL, MRC2, MSH2,
MSH6, MSMB, MST1, MST1R, MTDH, MTHFR, MTNR1B, MTOR, MTR, MTRR, MUC1, MUC5AC, MUS81, MXD1, MYC, MYCN, MYD88, MYH9, MYOG, NAMPT, NCOA3, NCOA4, NCOR2, NCS1, NDC80,
NDRG1, NECTIN1, NEDD4, NEK2, NES, NEU1, NEWENTRY, NF1, NFE2, NFE2L2, NFKB1, NFKB2, NFKBIL1, NGFR, NHEJ1, NHERF1, NHERF2, NIN, NIPA1, NKX2-1, NKX2-5, NLRX1, NMNAT1, NMU, NOD1,
NOD2, NOS2, NOS3, NOTCH1, NOTCH2, NOTCH3, NOX1, NOX4, NPAT, NPC1, NPC2, NPM1, NPPB, NPS, NPSR1, NQO1, NR1D1, NR1D2, NR3C1, NR3C2, NRAS, NRP2, NTRK2, NTSR1, NUCB2,
NUMB, NUP155, NXF1, OCRL, OGG1, OPA3, OPRM1, ORC1, OSBP, OSM, OXT, P2RX7, PABPC1, PAK4, PARD3, PARP1, PCA3, PCDH10, PCK2, PCLAF, PDCD10, PDCD5, PDE4A, PDE4B, PDE6G,
PDGFB, PDGFRA, PDGFRB, PDIA2, PEBP1, PEG10, PER1, PGR, PHF8, PIAS3, PIGK, PIGR, PIK3C3, PIK3CA, PIK3CG, PIK3R3, PIN1, PINK1, PINX1, PITX2, PKD1, PKD2, PKLR, PKP2, PLA2G10,
PLA2G2A, PLA2G3, PLA2G4A, PLAUR, PLEKHA2, PLK4, PLTP, PMCH, PMS2, PNPLA8, POC1B, POLB, POLL, POLR2A, POLR3B, POMC, PON1, POU2F1, POU3F2, POU5F1, PPARD, PPARG, PPARGC1A, PPARGC1B, PPM1D,
PPP1R1B, PPP2CA, PPP2R5C, PPP5C, PRAME, PRC1, PRDM1, PRDM5, PREX2, PRIMPOL, PRKAA2, PRKACA, PRKCA, PRKCD, PRKCE, PRKCI, PRKCSH, PRKCZ, PRKD1, PRKN, PRKRA, PRLR, PRM2, PRMT1, PRNP,
PRORP, PRPF31, PRRT2, PSEN1, PSMA6, PSMB8, PSME3, PSTPIP1, PTEN, PTGDS, PTGFRN, PTGS1, PTGS2, PTHLH, PTK2, PTK2B, PTPA, PTPN14, PTPRF, PTPRZ1, RAB27A, RAC1, RACK1, RAD51, RAF1,
RALBP1, RAN, RANBP10, RANBP2, RAP1A, RAPGEF3, RARB, RARRES2, RASSF1, RB1, RBL2, RBM10, RBM8A, RBMY1A1, RBP4, RCAN1, RELA, RELB, RELN, RET, RETN, RHO, RHOA, RHOT1, RHOT2,
RICTOR, RINT1, RNF139, RNF168, RORA, RPAP3, RPS6KA2, RPS6KA3, RPS6KA5, RPS6KB1, RPTOR, RRM2, RTTN, RUNX1, RUNX2, RUSC2, RXFP2, RYR2, S100A10, S100A2, S100A7, S100A8, S100A9, S1PR1, SAA1,
SAA2, SAA@, SALL2, SAMHD1, SBDS, SCD, SCML2, SCN1A, SCN5A, SCN9A, SCRIB, SDC1, SDC3, SDCBP, SELE, SELENOS, SEPTIN7, SERPINA12, SERPINE1, SERPING1, SESN2, SETD2, SETDB1, SGK1, SGK3,
SGO1, SH2B3, SHBG, SHC2, SHH, SHMT1, SHOX2, SIM1, SIM2, SIRT1, SIRT3, SIX3, SKIC2, SKP1, SKP2, SLC12A2, SLC15A1, SLC16A2, SLC20A1, SLC20A2, SLC23A1, SLC23A2, SLC24A4, SLC2A1, SLC2A4,
SLC36A1, SLC5A5, SLC6A3, SLC6A4, SLC7A1, SLC7A11, SLC8A1, SLC9A1, SMAD1, SMAD4, SMARCA4, SMARCA5, SMARCD1, SMG1, SMN1, SMOC1, SMYD3, SNAI1, SNAI2, SNAP25, SNCA, SND1, SOCS1, SOD1, SOD2,
SORCS1, SOST, SOX2, SOX4, SOX9, SP1, SP7, SPARC, SPP1, SPRR1B, SPTLC1, SRC, SREBF1, SRR, SRSF2, SSRP1, ST14, STAB2, STARD10, STARD13, STAT1, STAT3, STAT4, STAT5B, STAT6,
STIM1, STING1, STK11, STK26, STX18, STXBP3, SUV39H1, SYK, TACC3, TANK, TARDBP, TAS2R9, TAX1BP1, TAX1BP3, TBK1, TBKBP1, TBP, TBX2, TBX20, TCF3, TCF7L2, TCIM, TEC, TERF1, TERT,
TF, TGFB1, TGFBR3, TGM2, THAP5, THBS1, THPO, TIMM23, TINF2, TLN1, TLN2, TLR2, TLR3, TLR4, TLR7, TMPRSS2, TMPRSS6, TMTC1, TMTC2, TNC, TNF, TNFAIP6, TNFRSF11B, TNFRSF18, TNFRSF1A,
TNFRSF6B, TNFRSF8, TNFSF10, TNFSF11, TNFSF13, TNFSF13B, TNFSF14, TNFSF18, TNK2, TNPO3, TNRC6A, TOR1A, TP53, TP53BP1, TP53BP2, TP63, TP73, TPH1, TPH2, TPI1, TRA2B, TRIB3, TRIM25, TRIM28, TRIM37,
TRPC1, TRPC3, TRPC5, TRPC6, TRPC7, TRPV1, TRPV4, TRPV6, TSC2, TSC22D3, TSLP, TTK, TTN, TUB, TUBA4A, TUBB3, TUBB6, TWIST1, TWIST2, TXN, TYMS, TYRP1, U2AF2, UBE2B, UBE2E2,
UBE2G2, UBE2I, UBQLN2, UCHL1, UCP2, UGT8, UMOD, UNC13A, UPF1, URM1, USH1C, VAPB, VCAN, VCP, VDR, VEGFA, VEGFC, VHL, VKORC1, VLDLR, VWF, WAS, WASF2, WASL, WDPCP,
WNT1, WT1, XIAP, XPO1, XRCC1, XRCC4, YAP1, ZAP70, ZC3H12A, ZEB2, ZFP36, ZMYND19, ZNF217, ZNF300, ZNF711, ZNF804A, ZW10
